GO term: negative regulation of lipoprotein metabolic process
Species: Macaca mulatta
Database: Gene Ontology annotations
Description: Any process that stops, prevents, or reduces the frequency, rate or extent of the chemical reactions and pathways involving lipoproteins, any conjugated, water-soluble protein in which the nonprotein group consists of a lipid or lipids.
Identifier: GO:0050748
Synonyms: down regulation of lipoprotein metabolic process; down-regulation of lipoprotein metabolic process; downregulation of lipoprotein metabolic process; negative regulation of lipoprotein metabolism
Parent terms: is a regulation of lipoprotein metabolic process; is a negative regulation of protein metabolic process
Regulates: negatively regulates lipoprotein metabolic process
Child terms with annotated genes: negative regulation of lipoprotein oxidation (1)
Aspect: biological process
Evidence codes: IEA electronic annotation

Genes annotated directly (2):
- ITGB3 (integrin subunit beta 3): involved in, IEA
- ITGAV (integrin subunit alpha V): involved in, IEA

Further genes annotated to more specific terms (1):
APOD
